Transcription factor: IRF6 (interferon regulatory factor 6)
Species: Homo sapiens
Database: ChEA3 tissue library, lymphatic
Content: genes co-expressed with the factor in samples of this tissue

Co-expressed genes (300):
IL36RN, PRSS8, IQANK1, MAPK15, LYPD8, EPN3, NCBP2L, PAX9, ANXA8L1, ANKRD18A, RAC1P9, MAL2, TRPV6, OVOL1, C1QTNF3-AMACR, RIPK4, CFAP70, GREP1, CYP4F23P, GS1-124K5.8, FAM238B, VIPR2, CFAP144, IFT70A, LMO7,
RP4-533D7.3, SALL2, GALNT7, TMEM139, MKRN3, RP5-1065J22.4, RP6-24A23.6, MAZ, AC090958.5, HAO2, OR5E1P, CERS6, CDH1, ANTXRL, KRT6B, RP11-815J4.6, EYA4, RP11-403F21.4, HMGN2P28, ENPP7P14, RP11-204M4.2, NFATC3, RP11-141C7.5, KRTAP5-11, RNASE7,
SPINK7, AC243587.1, HMGN2P5, IGLL1, AC131097.4, MS4A15, IQCH, CALML3, RP11-294C11.3, MED28P7, LGALS17A, PGAM2, GJB4, CDIPTOSP, TUBA3D, SFTA3, CTNNBIP1, ACSM5P1, RP11-392E22.9, TG, RP11-645C24.4, CCL27, PPP2R2D, CYP2U1, FOXE1,
CCDC33, GCSHP5, RP11-451G4.2, RP3-370M22.8, ANKRD62P1, RP11-69A21.2, ANTXRLP1, TRBV27, TRDJ2, OR10R2, ZNF337, LIAT1, ANKFN1, NKX2-1, RP11-508N22.9, TRAV8-3, RHOXF1P1, RP11-248C1.3, UBE2Q2P11, RP11-98J23.2, BCORP1, CXorf49, CXorf49B, RP11-402P6.9, TUBBP5,
TDH, RP11-192I24.1, CCDC183, KIF28P, CTD-2104P17.1, RP13-16H11.9, AC068279.3, AC092835.2, AGAP13P, ARHGEF38, SORD2P, ADAM6, LRRC77P, KLF17P2, RP11-404O13.4, CHST4, OR10R3P, PRIM2, RPL29P23, ZNF512, GOLGA2P7, RP11-467J12.4, RP11-100G15.10, OR7E106P, KCNE5,
AC018735.1, RP11-794P6.2, AC007228.8, LY6L, GOLGA2P10, RP11-1023L17.1, RP11-551L14.8, LAT, TRBV11-3, IDSP1, TRAJ53, TRAJ54, RP11-643G16.4, FAM25A, LDC1P, ATP2C2, TMEM265, OR10G2, WEE2, SSUH2, FGF11, TTC36, KRT13, AC092573.2, DEFT1P2,
OFD1P6Y, SSPOP, TRBV11-1, RP11-157F24.1, TRAV8-5, C20orf204, RP11-346J10.2, PRSS3P3, FKBP4, KRT84, AL450992.6, CFAP99, SYNE4, LCT, RP11-206L10.8, MBLAC1, LY6D, CCDC179, ZFTA, IGHVII-44-2, RP11-1396O13.1, NLRP3P1, ENPP7P7, RPSAP41, RP11-1221G12.2,
RP11-301M17.1, ZNRF1, RP11-15B24.3, RPL7P42, BRWD1P2, ENPP7P3, HMGB3P20, RP11-402P6.13, BLID, LINC00328-2P, KCNJ4, IRX1, H1-12P, FAM86FP, MUC22, HCG9P5, ADPRHL1, ANOS2P, FGF10, RP11-613H2.1, NAALADL2, RP11-15H20.8, SUZ12P1, FAM182B, BBOF1,
RP11-466F5.6, ZNF629, PLA2G4F, ANOS1, MYOM3, SLC35A3, ENPP7P2, CPHL1P, RP11-81A22.5, KIZ, AC006116.20, RP11-885B4.2, RP11-1195F20.7, OR3A3, AC007389.1, MCRIP2P1, TRIM26BP, PARG, SLCO5A1, RP5-875O13.6, SPDYE18, FAM86HP, MYH7, FAM238A, NREP,
FAM25BP, RP1-302G2.5, ENPP7P1, GTF2H2C, CHFR, RNASE12, ZBTB45P1, RIOX1, ZNF596, ZNF839, MIPEPP3, UOX, AC003958.1, KRT41P, CTD-2313N18.7, RP11-303G3.6, TUBA1B, NBPF1, TP53TG3C, DEFA10P, CLCA4, PGBD4P3, RP11-392E22.5, RP11-986G18.3, IGHV3-35,
ADIPOQ, LMO7DN, FIGNL2, WASHC2FP, DEFB109B, TUBA3E, BMS1P2, IFT70B, PAGE2B, CTD-2547E10.6, ATP6AP1L, RNASE11, GAS2L1P2, CT62, CEP164P1, GPR61, ZNF518A, RP13-726E6.2, THTPA, PADI6, TMEM61, TRAJ42, RP11-475I24.9, BMP8A, ANXA8,
HERC2P4, ENPP7P4, CSNK2A1, RP1-172N19.1, ALG1L2, VENTXP6, SMIM2, OR7E47P, NEURL4, COBL, CYP4F32P, CYP4F35P, KRTAP5-2, RP11-119F19.4, CDX1, RP11-123K3.4, CTB-161M19.2, RP4-614O4.11, RP11-747H12.3, PARGP1, AC130709.1, NCOR1P1, ANKEF1, UBE2Q2P2, OR1R1
